autosomal recessive limb-girdle muscular dystrophy type 2A
Drosophila melanogaster, Alliance of Genome Resources disease annotations

An autosomal recessive limb-girdle muscular dystrophy that has material basis in homozygous or compound heterozygous mutation in the gene encoding the proteolytic enzyme calpain-3 (CAPN3) on chromosome 15q15.

Identifier: DOID:0110275
Synonyms: autosomal recessive limb-girdle muscular dystrophy, 1; calpainopathy; Leyden-Moebius muscular dystrophy; LGMD2; LGMD2A; LGMDR1
Parent terms: is a autosomal recessive limb-girdle muscular dystrophy
Evidence codes: IEA electronic annotation

Associated genes (2):
- CalpB (Calpain-B): implicated via orthology, IEA based on CAPN3 (Hsa), Capn3 (Mmu)
- CalpA (Calpain-A): implicated via orthology, IEA based on CAPN3 (Hsa), Capn3 (Mmu)
